Organism: Saccharomyces cerevisiae S288C
Source: Saccharomyces Genome Database phenotype annotations (part 2 of 2)

Genes whose perturbation gives this phenotype, continued:
- MTG1: null, systematic mutation set, mutant grows slowly in the presence of 1.5 g/l quinine PMID:21960436
- MUP1: null, systematic mutation set, mutant grows slowly in the presence of 1.5 g/l quinine PMID:21960436
- MUP3 (Mup3p): null, classical genetics PMID:19805573
- MXR2: null, systematic mutation set, hyper-susceptible mutant; fails to grow in the presence of 1.5 g/l quinine PMID:21960436
- NAT1: null, systematic mutation set, mutant grows slowly in the presence of 1.5 g/l quinine PMID:21960436
- NCS2: null, systematic mutation set, hyper-susceptible mutant; fails to grow in the presence of 1.5 g/l quinine PMID:21960436
- NCS6: null, systematic mutation set, mutant grows slowly in the presence of 1.5 g/l quinine PMID:21960436
- NDE1: null, systematic mutation set, hyper-susceptible mutant; fails to grow in the presence of 1.5 g/l quinine PMID:21960436
- NGG1: null, systematic mutation set, hyper-susceptible mutant; fails to grow in the presence of 1.5 g/l quinine PMID:21960436
- NHP6B (high-mobility group nucleosome-binding protein): null, systematic mutation set, mutant grows slowly in the presence of 1.5 g/l quinine PMID:21960436
- NKP1: null, systematic mutation set, mutant grows slowly in the presence of 1.5 g/l quinine PMID:21960436
- NPR1 (serine/threonine protein kinase NPR1): null, systematic mutation set, mutant grows slowly in the presence of 1.5 g/l quinine PMID:21960436
- NRP1: null, systematic mutation set, hyper-susceptible mutant; fails to grow in the presence of 1.5 g/l quinine PMID:21960436
- OSH2: null, systematic mutation set, hyper-susceptible mutant; fails to grow in the presence of 1.5 g/l quinine PMID:21960436
- PAF1: null, systematic mutation set, hyper-susceptible mutant; fails to grow in the presence of 1.5 g/l quinine PMID:21960436
- PDB1: null, systematic mutation set, mutant grows slowly in the presence of 1.5 g/l quinine PMID:21960436
- PDE2: null, systematic mutation set, mutant grows slowly in the presence of 1.5 g/l quinine PMID:21960436
- PDR5: null, systematic mutation set, hyper-susceptible mutant; fails to grow in the presence of 1.5 g/l quinine PMID:21960436
- PEP3: null, systematic mutation set, hyper-susceptible mutant; fails to grow in the presence of 1.5 g/l quinine PMID:21960436
- PEX17: null, systematic mutation set, mutant grows slowly in the presence of 1.5 g/l quinine PMID:21960436
- PEX2: null, systematic mutation set, hyper-susceptible mutant; fails to grow in the presence of 1.5 g/l quinine PMID:21960436
- PFD1: null, systematic mutation set, mutant grows slowly in the presence of 1.5 g/l quinine PMID:21960436
- PHO2: null, classical genetics PMID:19805573
- PHO86: null, classical genetics, phenotype is rescued by addition of 3g/l inorganic phosphate PMID:21960436; null, systematic mutation set, hyper-susceptible mutant; fails to grow in the presence of 1.5 g/l quinine PMID:21960436
- PHO89: null, classical genetics PMID:19805573
- PIL1: null, systematic mutation set, mutant grows slowly in the presence of 1.5 g/l quinine PMID:21960436
- PKH3: null, systematic mutation set, mutant grows slowly in the presence of 1.5 g/l quinine PMID:21960436
- PKR1 (Pkr1p): null, systematic mutation set, hyper-susceptible mutant; fails to grow in the presence of 1.5 g/l quinine PMID:21960436
- PMR1: null, systematic mutation set, mutant grows slowly in the presence of 1.5 g/l quinine PMID:21960436
- POL32: null, systematic mutation set, mutant grows slowly in the presence of 1.5 g/l quinine PMID:21960436
- POT1: null, systematic mutation set, mutant grows slowly in the presence of 1.5 g/l quinine PMID:21960436
- PRE9: null, systematic mutation set, mutant grows slowly in the presence of 1.5 g/l quinine PMID:21960436
- PSR1: null, systematic mutation set, mutant grows slowly in the presence of 1.5 g/l quinine PMID:21960436
- PSY2: null, systematic mutation set, mutant grows slowly in the presence of 1.5 g/l quinine PMID:21960436
- PUF6: null, systematic mutation set, mutant grows slowly in the presence of 1.5 g/l quinine PMID:21960436
- RAD18 (E3 ubiquitin-protein ligase RAD18): null, systematic mutation set, mutant grows slowly in the presence of 1.5 g/l quinine PMID:21960436
- RAD6: null, systematic mutation set, mutant grows slowly in the presence of 1.5 g/l quinine PMID:21960436
- RCY1: null, systematic mutation set, mutant grows slowly in the presence of 1.5 g/l quinine PMID:21960436
- REF2 (RNA-processing protein REF2): null, systematic mutation set, hyper-susceptible mutant; fails to grow in the presence of 1.5 g/l quinine PMID:21960436
- REI1: null, systematic mutation set, mutant grows slowly in the presence of 1.5 g/l quinine PMID:21960436
- RHO4: null, systematic mutation set, mutant grows slowly in the presence of 1.5 g/l quinine PMID:21960436
- RIM11: null, systematic mutation set, mutant grows slowly in the presence of 1.5 g/l quinine PMID:21960436
- RMD5: null, systematic mutation set, mutant grows slowly in the presence of 1.5 g/l quinine PMID:21960436
- RML2: null, systematic mutation set, mutant grows slowly in the presence of 1.5 g/l quinine PMID:21960436
- RNP1: null, systematic mutation set, mutant grows slowly in the presence of 1.5 g/l quinine PMID:21960436
- ROM2: null, systematic mutation set, mutant grows slowly in the presence of 1.5 g/l quinine PMID:21960436
- ROT2: null, systematic mutation set, hyper-susceptible mutant; fails to grow in the presence of 1.5 g/l quinine PMID:21960436
- RPL14A: null, systematic mutation set, hyper-susceptible mutant; fails to grow in the presence of 1.5 g/l quinine PMID:21960436
- RPL27A: null, systematic mutation set, mutant grows slowly in the presence of 1.5 g/l quinine PMID:21960436
- RPL34B: null, systematic mutation set, mutant grows slowly in the presence of 1.5 g/l quinine PMID:21960436
- RPL40A: null, systematic mutation set, mutant grows slowly in the presence of 1.5 g/l quinine PMID:21960436
- RPS21B: null, systematic mutation set, hyper-susceptible mutant; fails to grow in the presence of 1.5 g/l quinine PMID:21960436
- RPS24B: null, systematic mutation set, mutant grows slowly in the presence of 1.5 g/l quinine PMID:21960436
- RSC1: null, systematic mutation set, mutant grows slowly in the presence of 1.5 g/l quinine PMID:21960436
- RSM22: null, systematic mutation set, hyper-susceptible mutant; fails to grow in the presence of 1.5 g/l quinine PMID:21960436
- RSM25: null, systematic mutation set, mutant grows slowly in the presence of 1.5 g/l quinine PMID:21960436
- RSM27: null, systematic mutation set, mutant grows slowly in the presence of 1.5 g/l quinine PMID:21960436
- RTF1: null, systematic mutation set, hyper-susceptible mutant; fails to grow in the presence of 1.5 g/l quinine PMID:21960436
- RTT103: null, systematic mutation set, mutant grows slowly in the presence of 1.5 g/l quinine PMID:21960436
- RTT106: null, systematic mutation set, mutant grows slowly in the presence of 1.5 g/l quinine PMID:21960436
- RVS161: null, systematic mutation set, hyper-susceptible mutant; fails to grow in the presence of 1.5 g/l quinine PMID:21960436
- SAC1: null, systematic mutation set, hyper-susceptible mutant; fails to grow in the presence of 1.5 g/l quinine PMID:21960436
- SAC6: null, systematic mutation set, hyper-susceptible mutant; fails to grow in the presence of 1.5 g/l quinine PMID:21960436
- SCH9: null, systematic mutation set, mutant grows slowly in the presence of 1.5 g/l quinine PMID:21960436
- SCJ1: null, systematic mutation set, mutant grows slowly in the presence of 1.5 g/l quinine PMID:21960436
- SCP160: null, systematic mutation set, mutant grows slowly in the presence of 1.5 g/l quinine PMID:21960436
- SCS2: null, systematic mutation set, mutant grows slowly in the presence of 1.5 g/l quinine PMID:21960436
- SCS3 (fatty acyl-CoA diphosphatase): null, systematic mutation set, mutant grows slowly in the presence of 1.5 g/l quinine PMID:21960436
- SEC22: null, systematic mutation set, mutant grows slowly in the presence of 1.5 g/l quinine PMID:21960436
- SEC28: null, systematic mutation set, mutant grows slowly in the presence of 1.5 g/l quinine PMID:21960436
- SEH1 (Seh1p): null, systematic mutation set, hyper-susceptible mutant; fails to grow in the presence of 1.5 g/l quinine PMID:21960436
- SER3: null, systematic mutation set, mutant grows slowly in the presence of 1.5 g/l quinine PMID:21960436
- SGF73: null, systematic mutation set, mutant grows slowly in the presence of 1.5 g/l quinine PMID:21960436
- SHE4: null, systematic mutation set, hyper-susceptible mutant; fails to grow in the presence of 1.5 g/l quinine PMID:21960436
- SHM2: null, systematic mutation set, mutant grows slowly in the presence of 1.5 g/l quinine PMID:21960436
- SKN7: null, systematic mutation set, mutant grows slowly in the presence of 1.5 g/l quinine PMID:21960436
- SKO1: null, classical genetics PMID:19805573
- SKY1: null, systematic mutation set, mutant grows slowly in the presence of 1.5 g/l quinine PMID:21960436
- SLA1: null, systematic mutation set, hyper-susceptible mutant; fails to grow in the presence of 1.5 g/l quinine PMID:21960436
- SLM1: null, systematic mutation set, mutant grows slowly in the presence of 1.5 g/l quinine PMID:21960436
- SLM5: null, systematic mutation set, mutant grows slowly in the presence of 1.5 g/l quinine PMID:21960436
- SLT2: null, systematic mutation set, hyper-susceptible mutant; fails to grow in the presence of 1.5 g/l quinine PMID:21960436
- SND3: null, classical genetics PMID:19805573; null, classical genetics, phenotype is rescued by addition of 3g/l inorganic phosphate PMID:21960436; null, systematic mutation set, hyper-susceptible mutant; fails to grow in the presence of 1.5 g/l quinine PMID:21960436
- SNF1: null, systematic mutation set, mutant grows slowly in the presence of 1.5 g/l quinine PMID:21960436
- SNF4: null, systematic mutation set, mutant grows slowly in the presence of 1.5 g/l quinine PMID:21960436
- SNF6: null, systematic mutation set, mutant grows slowly in the presence of 1.5 g/l quinine PMID:21960436
- SOH1: null, systematic mutation set, mutant grows slowly in the presence of 1.5 g/l quinine PMID:21960436
- SPC2: null, systematic mutation set, hyper-susceptible mutant; fails to grow in the presence of 1.5 g/l quinine PMID:21960436
- SPF1: null, systematic mutation set, hyper-susceptible mutant; fails to grow in the presence of 1.5 g/l quinine PMID:21960436
- SPT21: null, systematic mutation set, mutant grows slowly in the presence of 1.5 g/l quinine PMID:21960436
- SPT8: null, systematic mutation set, mutant grows slowly in the presence of 1.5 g/l quinine PMID:21960436
- SRB5: null, systematic mutation set, mutant grows slowly in the presence of 1.5 g/l quinine PMID:21960436
- SSZ1: null, systematic mutation set, mutant grows slowly in the presence of 1.5 g/l quinine PMID:21960436
- STE50: null, systematic mutation set, hyper-susceptible mutant; fails to grow in the presence of 1.5 g/l quinine PMID:21960436
- STP2: null, classical genetics PMID:19805573; null, systematic mutation set, hyper-susceptible mutant; fails to grow in the presence of 1.5 g/l quinine PMID:21960436
- SWD1: null, systematic mutation set, mutant grows slowly in the presence of 1.5 g/l quinine PMID:21960436
- SWI6: null, systematic mutation set, hyper-susceptible mutant; fails to grow in the presence of 1.5 g/l quinine PMID:21960436
- SWP82: null, systematic mutation set, mutant grows slowly in the presence of 1.5 g/l quinine PMID:21960436
- TAT1: null, systematic mutation set, hyper-susceptible mutant; fails to grow in the presence of 1.5 g/l quinine PMID:21960436
- TCM62: null, systematic mutation set, hyper-susceptible mutant; fails to grow in the presence of 1.5 g/l quinine PMID:21960436
- TEF4: null, systematic mutation set, hyper-susceptible mutant; fails to grow in the presence of 1.5 g/l quinine PMID:21960436
- TIM11: null, systematic mutation set, hyper-susceptible mutant; fails to grow in the presence of 1.5 g/l quinine PMID:21960436
- TIM21 (Tim21p): null, systematic mutation set, hyper-susceptible mutant; fails to grow in the presence of 1.5 g/l quinine PMID:21960436
- TMA19: null, systematic mutation set, mutant grows slowly in the presence of 1.5 g/l quinine PMID:21960436
- TNA1: null, systematic mutation set, mutant grows slowly in the presence of 1.5 g/l quinine PMID:21960436
- TOP1: null, systematic mutation set, hyper-susceptible mutant; fails to grow in the presence of 1.5 g/l quinine PMID:21960436
- TPS2: null, systematic mutation set, hyper-susceptible mutant; fails to grow in the presence of 1.5 g/l quinine PMID:21960436
- TRK1: null, systematic mutation set, hyper-susceptible mutant; fails to grow in the presence of 1.5 g/l quinine PMID:21960436
- TUF1: null, systematic mutation set, mutant grows slowly in the presence of 1.5 g/l quinine PMID:21960436
- TUP1: null, systematic mutation set, hyper-susceptible mutant; fails to grow in the presence of 1.5 g/l quinine PMID:21960436
- UBC8: null, systematic mutation set, mutant grows slowly in the presence of 1.5 g/l quinine PMID:21960436
- UBP15: null, systematic mutation set, mutant grows slowly in the presence of 1.5 g/l quinine PMID:21960436
- UME6: null, systematic mutation set, hyper-susceptible mutant; fails to grow in the presence of 1.5 g/l quinine PMID:21960436
- UPA2: null, systematic mutation set, mutant grows slowly in the presence of 1.5 g/l quinine PMID:21960436
- URE2: null, systematic mutation set, hyper-susceptible mutant; fails to grow in the presence of 1.5 g/l quinine PMID:21960436
- URM1: null, systematic mutation set, hyper-susceptible mutant; fails to grow in the presence of 1.5 g/l quinine PMID:21960436
- VID22: null, systematic mutation set, mutant grows slowly in the presence of 1.5 g/l quinine PMID:21960436
- VID24: null, systematic mutation set, hyper-susceptible mutant; fails to grow in the presence of 1.5 g/l quinine PMID:21960436
- VID30: null, systematic mutation set, mutant grows slowly in the presence of 1.5 g/l quinine PMID:21960436
- VMA10: null, systematic mutation set, mutant grows slowly in the presence of 1.5 g/l quinine PMID:21960436
- VMA11: null, systematic mutation set, hyper-susceptible mutant; fails to grow in the presence of 1.5 g/l quinine PMID:21960436
- VMA13: null, systematic mutation set, hyper-susceptible mutant; fails to grow in the presence of 1.5 g/l quinine PMID:21960436
- VMA16 (H(+)-transporting V0 sector ATPase subunit c''): null, systematic mutation set, hyper-susceptible mutant; fails to grow in the presence of 1.5 g/l quinine PMID:21960436
- VMA2: null, systematic mutation set, hyper-susceptible mutant; fails to grow in the presence of 1.5 g/l quinine PMID:21960436
- VMA21: null, systematic mutation set, mutant grows slowly in the presence of 1.5 g/l quinine PMID:21960436
- VMA22 (Vma22p): null, systematic mutation set, hyper-susceptible mutant; fails to grow in the presence of 1.5 g/l quinine PMID:21960436
- VPS1: null, systematic mutation set, hyper-susceptible mutant; fails to grow in the presence of 1.5 g/l quinine PMID:21960436
- VPS24 (ESCRT-III subunit protein VPS24): null, systematic mutation set, mutant grows slowly in the presence of 1.5 g/l quinine PMID:21960436
- VPS52: null, systematic mutation set, hyper-susceptible mutant; fails to grow in the presence of 1.5 g/l quinine PMID:21960436
- VPS53: null, systematic mutation set, mutant grows slowly in the presence of 1.5 g/l quinine PMID:21960436
- VPS54: null, systematic mutation set, mutant grows slowly in the presence of 1.5 g/l quinine PMID:21960436
- VPS64: null, systematic mutation set, hyper-susceptible mutant; fails to grow in the presence of 1.5 g/l quinine PMID:21960436
- VPS74: null, systematic mutation set, mutant grows slowly in the presence of 1.5 g/l quinine PMID:21960436
- VRP1: null, systematic mutation set, hyper-susceptible mutant; fails to grow in the presence of 1.5 g/l quinine PMID:21960436
- WAR1: null, systematic mutation set, mutant grows slowly in the presence of 1.5 g/l quinine PMID:21960436
- XRN1: null, systematic mutation set, hyper-susceptible mutant; fails to grow in the presence of 1.5 g/l quinine PMID:21960436
- XRS2 (Xrs2p): null, systematic mutation set, mutant grows slowly in the presence of 1.5 g/l quinine PMID:21960436
- YAP1: null, classical genetics PMID:19805573
- YND1: null, systematic mutation set, mutant grows slowly in the presence of 1.5 g/l quinine PMID:21960436
- YPK1: null, systematic mutation set, hyper-susceptible mutant; fails to grow in the presence of 1.5 g/l quinine PMID:21960436
- ZUO1: null, systematic mutation set, mutant grows slowly in the presence of 1.5 g/l quinine PMID:21960436

Phenotype: resistance to chemicals: decreased (quinine)
Parent terms: is a resistance to chemicals: decreased
